peroxisome organization
Dictyostelium discoideum, Gene Ontology annotations

A process that is carried out at the cellular level which results in the assembly, arrangement of constituent parts, or disassembly of a peroxisome. A peroxisome is a small, membrane-bounded organelle that uses dioxygen (O2) to oxidize organic molecules.

Identifier: GO:0007031
Synonyms: peroxisome organisation
Parent terms: is a organelle organization
Child terms with annotated genes: peroxisome fission (5); protein localization to peroxisome (12)
Aspect: biological process
Evidence codes: IBA biological aspect of ancestor; IEA electronic annotation; ISS sequence or structural similarity

Genes annotated directly (3):
- DDB_G0277361 (hypothetical protein): involved in, IEA
- pex11 (peroxin 11): involved in, ISS
- pex16 (peroxin 16): acts upstream of or within, ISS | involved in, IBA

Genes annotated directly: acts upstream of or within, ISS | involved in, IEA (4):
- pex1 (peroxin 1)
- pex10 (RING zinc finger-containing protein)
- pex2 (RING zinc finger-containing protein)
- pex3 (peroxin 3)

Genes annotated directly: acts upstream of or within, ISS (4):
- pex7 (WD40 repeat-containing protein)
- pex6 (AAA ATPase domain-containing protein)
- pex5 (peroxin 5)
- pex4 (peroxin 4)

Genes annotated directly: involved in, IBA (4):
abcD1, abcD2, abcD3, pex12

Further genes annotated to more specific terms (7):
- DDB_G0276913 (hypothetical protein)
- DDB_G0280367 (hypothetical protein)
- dymA (dynamin like protein)
- dymB (dynamin B)
- pex13 (SH3 domain-containing protein)
- pex14 (peroxin 14)
- pex19 (peroxin 19)
